Organism: Rattus norvegicus
Source: miEAA, GO Annotations indirect mature

microRNAs (3):
- rno-miR-1-3p
- rno-miR-206-3p
- rno-miR-320-3p

microRNA set: response to thyroid hormone (GO:0097066)
